# regulation of cell cycle phase transition

Organism: Bos taurus
Source: Gene Ontology annotations
Aspect: biological process
Evidence codes: IBA biological aspect of ancestor; IEA electronic annotation

Any process that modulates the frequency, rate or extent of cell cycle phase transition.

Genes annotated directly (6):
- DBF4B (DBF4 zinc finger B): involved in, IBA
- XPC (XPC complex subunit, DNA damage recognition and repair factor): involved in, IEA
- DBF4 (DBF4 zinc finger): involved in, IBA
- ATAD5 (ATPase family AAA domain containing 5): involved in, IEA
- CDK5 (cyclin dependent kinase 5): involved in, IBA
- SIX3 (SIX homeobox 3): involved in, IEA

Further genes annotated to more specific terms (216):
A0A3Q1M862 A0AAA9SKG6 A0ACM8Q8X2 ABRAXAS1 ADAM17 AIF1 AMBRA1 ANAPC11 ANAPC15 ANAPC4 ANAPC5 ANAPC7 ANKRD17 APBB2 APPL2 ATF2 ATF5 ATM ATP2B4 ATR ATRIP AURKB BABAM1 BABAM2 BIRC5
BLM BRCA1 BRCC3 BRD7 BUB1 BUB1B BUB3 CCL2 CCND1 CCND2 CCND3 CCNE2 CCNQ CDC14B CDC20 CDC23 CDC25A CDC25B CDC25C CDC5L CDC73 CDK1 CDK10 CDK2AP2 CDK4
CDK5RAP3 CDKN1A CDKN1B CDKN2A CDKN2B CDKN2D CDT1 CENPE CENPF CHEK1 CHEK2 CHMP4C CLOCK CLSPN CNPY4 CPSF3 CRY1 CUL3 DACT1 DCUN1D3 DNA2 DONSON DOT1L DTL DTX3L
DYNC1LI1 E2F1 E2F7 EIF2AK4 EIF4G1 ERCC2 ERCC3 ERCC6 ETAA1 FANCD2 FBXO5 FGF10 FHL1 FOXN3 FZR1 GEN1 GPNMB GPR15LG GTPBP4 HASPIN HECW2 HEXIM2 HINFP HORMAD1 HORMAD2
HUS1 INHBA INIP INTS3 INTS7 KANK2 KIF14 KLF4 KLHL18 KMT2E KNTC1 LCMT1 LOC101904477 LOC780876 LSM10 LSM11 LYN MACROH2A1 MAD1L1 MAP3K20 MAPK15 MARK3 MBLAC1 MDC1 MIIP
MLF1 MN1 MNAT1 MOS MRNIP MTBP NABP1 NABP2 NAE1 NBN NDC80 NEK11 NEK6 NOP53 NPM1 NPM2 NSMCE2 PAF1 PAGR1 PARP9 PDIK1L PKMYT1 PKP3 PLK1 PLK5
PPP2CA PRP4K PRPF19 PSME1 PSME2 RAD1 RAD17 RAD21 RAD51B RAD51C RAD9A RAD9B RB1 RBL1 RFWD3 RGCC RHNO1 RINT1 RIOK2 RPTOR RRM1 RRM2 SACK1D SASS6 SDE2
SKA1 SKA3 SPDL1 STIL STK35 STK38 STOX1 TAOK1 TAOK2 TAOK3 TBX2 TCIM TEX14 TICRR TIMELESS TIPIN TIPRL TM4SF5 TMSB4 TOPBP1 TP53BP1 TPR TRIM39 TRIP13 TSNAX
TTK UBE2C UFL1 UIMC1 USP28 USP50 VPS4A VPS4B WAC WDR76 XRCC3 ZFP36L2 ZFYVE19 ZW10 ZWILCH ZWINT

Identifier: GO:1901987
Synonyms: cell cycle control; regulation of cell cycle transition
Parent terms: is a regulation of cell cycle process
Regulates: regulates cell cycle phase transition
Child terms with annotated genes: regulation of cell cycle checkpoint (17); negative regulation of cell cycle phase transition (130); positive regulation of cell cycle phase transition (55); regulation of mitotic cell cycle phase transition (156); regulation of meiotic cell cycle phase transition (9); regulation of metaphase/anaphase transition of cell cycle (47); regulation of cell cycle G2/M phase transition (67); regulation of cell cycle G1/S phase transition (66)
